Trastuzumab
Homo sapiens, Harmonizome dataset DrugBank Drug Targets

Link: http://www.drugbank.ca/drugs/DB00072
Set type: drug
Association: protein-drug associations by manual literature curation
Measurement: association by literature curation

Genes (14):
- C1QA (complement C1q A chain)
- C1QB (complement C1q B chain)
- C1QC (complement C1q C chain)
- C1R (complement C1r)
- C1S (complement C1s)
- CYP19A1 (cytochrome P450 family 19 subfamily A member 1)
- EGFR (epidermal growth factor receptor)
- ERBB2 (erb-b2 receptor tyrosine kinase 2)
- FCGR1A (Fc gamma receptor Ia)
- FCGR2A (Fc gamma receptor IIa)
- FCGR2B (Fc gamma receptor IIb)
- FCGR2C (Fc gamma receptor IIc (gene/pseudogene))
- FCGR3A (Fc gamma receptor IIIa)
- FCGR3B (Fc gamma receptor IIIb)
